Organism: Homo sapiens
Source: Harmonizome dataset NURSA Protein Complexes
Set type: protein complex
Association: protein-protein complex associations by identification of protein in complex recovered using IP-MS
Measurement: protein complex by immuno-precipitation followed by mass spectrometry

Genes (111):
- PARP1 (poly(ADP-ribose) polymerase 1)
- EEF1A2 (eukaryotic translation elongation factor 1 alpha 2)
- HNRNPM (heterogeneous nuclear ribonucleoprotein M)
- C2CD3 (C2 domain containing 3 centriole elongation regulator)
- RPS4X (ribosomal protein S4 X-linked)
- DDX19A (DEAD-box helicase 19A)
- EIF4A2 (eukaryotic translation initiation factor 4A2)
- SF3A1 (splicing factor 3a subunit 1)
- H2BC10 (H2B clustered histone 10)
- EXOSC10 (exosome component 10)
- EIF4A3 (eukaryotic translation initiation factor 4A3)
- TAF9 (TATA-box binding protein associated factor 9)
- RPRD2 (regulation of nuclear pre-mRNA domain containing 2)
- TAF10 (TATA-box binding protein associated factor 10)
- CLASP2 (cytoplasmic linker associated protein 2)
- RUVBL1 (RuvB like AAA ATPase 1)
- NACC1 (nucleus accumbens associated 1)
- EIF4A1 (eukaryotic translation initiation factor 4A1)
- PCNA (proliferating cell nuclear antigen)
- SEPTIN2 (septin 2)
- TUBA3E (tubulin alpha 3e)
- ARHGEF2 (Rho/Rac guanine nucleotide exchange factor 2)
- CNOT3 (CCR4-NOT transcription complex subunit 3)
- TARDBP (TAR DNA binding protein)
- SPEN (spen family transcriptional repressor)
- DDX39A (DExD-box helicase 39A)
- LRRC1 (leucine rich repeat containing 1)
- ZBTB21 (zinc finger and BTB domain containing 21)
- DDIT4 (DNA damage inducible transcript 4)
- RAB11A (RAB11A, member RAS oncogene family)
- HSPA2 (heat shock protein family A (Hsp70) member 2)
- ECT2 (epithelial cell transforming 2)
- RFC3 (replication factor C subunit 3)
- TOP2A (DNA topoisomerase II alpha)
- COPZ1 (coat protein complex I subunit zeta 1)
- PPFIA2 (PPFI scaffold protein A2)
- TUBB4B (tubulin beta 4B class IVb)
- NUCLEOLIN (nucleolin multifunctional protein)
- TKT (transketolase)
- NAB1 (NGFI-A binding protein 1)
- PPFIA1 (PPFI scaffold protein A1)
- PYCR1 (pyrroline-5-carboxylate reductase 1)
- BCAS2 (BCAS2 pre-mRNA processing factor)
- CNOT2 (CCR4-NOT transcription complex subunit 2)
- AP3S1 (adaptor related protein complex 3 subunit sigma 1)
- ELOC (elongin C)
- MAD1L1 (mitotic arrest deficient 1 like 1)
- CNOT1 (CCR4-NOT transcription complex subunit 1)
- MTREX (Mtr4 exosome RNA helicase)
- CCAR2 (cell cycle and apoptosis regulator 2)
- PABPC4 (poly(A) binding protein cytoplasmic 4)
- CCT4 (chaperonin containing TCP1 subunit 4)
- HNRNPU (heterogeneous nuclear ribonucleoprotein U)
- GAPDH (glyceraldehyde-3-phosphate dehydrogenase)
- TBL1XR1 (TBL1X/Y related 1)
- TUBB6 (tubulin beta 6 class V)
- PPP2R5D (protein phosphatase 2 regulatory subunit B'delta)
- NDRG1 (N-myc downstream regulated 1)
- HNRNPA0 (heterogeneous nuclear ribonucleoprotein A0)
- CLASP1 (cytoplasmic linker associated protein 1)
- PCBP3 (poly(rC) binding protein 3)
- RFC2 (replication factor C subunit 2)
- SYDE1 (synapse defective Rho GTPase activating protein 1)
- TRMT1L (tRNA methyltransferase 1L)
- NACC2 (NACC family member 2)
- PFKP (phosphofructokinase, platelet)
- UBQLN1 (ubiquilin 1)
- TUBB (tubulin beta class I)
- RUVBL2 (RuvB like AAA ATPase 2)
- RASSF8 (Ras association domain family member 8)
- SNRPD3 (small nuclear ribonucleoprotein D3 polypeptide)
- PATL1 (PAT1 homolog 1, processing body mRNA decay factor)
- YBX2 (Y-box binding protein 2)
- DDX5 (DEAD-box helicase 5)
- GIGYF2 (GRB10 interacting GYF protein 2)
- RBM14 (RNA binding motif protein 14)
- HDAC2 (histone deacetylase 2)
- PYCR2 (pyrroline-5-carboxylate reductase 2)
- GTF2I (general transcription factor IIi)
- CACYBP (calcyclin binding protein)
- HCFC1 (host cell factor C1)
- HSPA8 (heat shock protein family A (Hsp70) member 8)
- TUBB2A (tubulin beta 2A class IIa)
- WDR5 (WD repeat domain 5)
- HNRNPK (heterogeneous nuclear ribonucleoprotein K)
- RAX (retina and anterior neural fold homeobox)
- DSP (desmoplakin)
- RACGAP1 (Rac GTPase activating protein 1)
- TRIP13 (thyroid hormone receptor interactor 13)
- HSPA5 (heat shock protein family A (Hsp70) member 5)
- KIFC1 (kinesin family member C1)
- SEPTIN9 (septin 9)
- PDIA6 (protein disulfide isomerase family A member 6)
- NUDT21 (nudix hydrolase 21)
- DDX17 (DEAD-box helicase 17)
- NUMA1 (nuclear mitotic apparatus protein 1)
- KHSRP (KH-type splicing regulatory protein)
- PSMB3 (proteasome 20S subunit beta 3)
- SNRPA (small nuclear ribonucleoprotein polypeptide A)
- HDAC1 (histone deacetylase 1)
- TUBA1C (tubulin alpha 1c)
- POLDIP3 (DNA polymerase delta interacting protein 3)
- HSPA1B (heat shock protein family A (Hsp70) member 1B)
- DDX3Y (DEAD-box helicase 3 Y-linked)
- NAB2 (NGFI-A binding protein 2)
- NIBAN2 (niban apoptosis regulator 2)
- MED30 (mediator complex subunit 30)
- TCERG1 (transcription elongation regulator 1)
- HSPA6 (heat shock protein family A (Hsp70) member 6)
- SRRM2 (serine/arginine repetitive matrix 2)
- ANLN (anillin, actin binding protein)

Gene list: BL640 (TCERG1)
